# GR103545

Organism: Homo sapiens
Source: Probes & Drugs

Targets (10):
- CHRM1 (cholinergic receptor muscarinic 1): biochemical pActivity 4.75
- CYP2C19 (cytochrome P450 family 2 subfamily C member 19): biochemical pActivity 4.6
- CYP2C9 (cytochrome P450 family 2 subfamily C member 9): biochemical pActivity 4.9
- CYP2D6 (cytochrome P450 family 2 subfamily D member 6 (gene/pseudogene)): biochemical pActivity 4.65
- CYP3A4 (cytochrome P450 family 3 subfamily A member 4): biochemical pActivity 4.9
- LEF: biochemical pActivity 4.5
- OPRD1 (opioid receptor delta 1): cellular pActivity 6.38
- OPRK1 (opioid receptor kappa 1): biochemical pActivity 10.7; cellular pActivity 9.3
- OPRM1 (opioid receptor mu 1): cellular pActivity 7.46
- TDP1 (tyrosyl-DNA phosphodiesterase 1): biochemical pActivity 4.95
